Organism: Homo sapiens
Source: Harmonizome dataset HPO Gene-Disease Associations
Set type: phenotype
Association: gene-phenotype associations by mapping disease genes to disease phenotypes
Measurement: association by data aggregation

Genes (8):
CANT1, ABCC9, ADAMTS10, FBN1, NPR2, FGFR2, MMP2, FGFR1

Gene list: broad metatarsal
Increased side-to-side width of a metatarsal bone. (Human Phenotype Ontology, HP_0001783)
Link: http://compbio.charite.de/hpoweb/showterm?id=HP:0001783
